increased spleen iron level
Mus musculus (genes given as human orthologs), Harmonizome dataset MPO Gene-Phenotype Associations

increase in the amount of iron present in the spleen tissue (Mammalian Phenotype Ontology, MP_0008809)

Link: http://www.informatics.jax.org/searches/Phat.cgi?id=MP:0008809
Set type: phenotype
Association: gene-phenotype associations from phenotyping studies of knockout mice
Measurement: association by various assays depending on phenotype

Genes (14):
- ADD2 (adducin 2)
- ANK1 (ankyrin 1)
- CP (ceruloplasmin)
- EPB42 (erythrocyte membrane protein band 4.2)
- FBXL5 (F-box and leucine rich repeat protein 5)
- HFE (homeostatic iron regulator)
- HYAL2 (hyaluronidase 2)
- KCNN4 (potassium calcium-activated channel subfamily N member 4)
- KLF1 (KLF transcription factor 1)
- PRKAG1 (protein kinase AMP-activated non-catalytic subunit gamma 1)
- SLC40A1 (solute carrier family 40 member 1)
- SPIC (Spi-C transcription factor)
- TFR2 (transferrin receptor 2)
- UROS (uroporphyrinogen III synthase)
